Gene list: mammary gland  lact
Species: Mus musculus
Database: Enrichr library Mouse Gene Atlas
Set type: genes expressed above or below average in a tissue or tissue sample
Resource: http://biogps.org/downloads/

Genes (104):
- 2310067E19Rik (RIKEN cDNA 2310067E19 gene)
- 4930431P03Rik (RIKEN cDNA 4930431P03 gene)
- A230065C20Rik (RIKEN cDNA A230065C20 gene)
- Abhd17c (abhydrolase domain containing 17C)
- Acad9 (acyl-Coenzyme A dehydrogenase family, member 9)
- Acot1 (acyl-CoA thioesterase 1)
- Acot6 (acyl-CoA thioesterase 6)
- Acsl4 (acyl-CoA synthetase long-chain family member 4)
- Adamts12 (ADAM metallopeptidase with thrombospondin type 1 motif 12)
- Angptl4 (angiopoietin-like 4)
- Ano1 (anoctamin 1, calcium activated chloride channel)
- Apln (apelin)
- Arhgap8 (Rho GTPase activating protein 8)
- Atp6v1c2 (ATPase, H+ transporting, lysosomal V1 subunit C2)
- Axl (AXL receptor tyrosine kinase)
- B4galt1 (UDP-Gal:betaGlcNAc beta 1,4- galactosyltransferase, polypeptide 1)
- BC006965 (cDNA sequence BC006965)
- BC016548 (cDNA sequence BC016548)
- BC064078 (cDNA sequence BC064078)
- Bcl2l15 (BCLl2-like 15)
- Btn1a1 (butyrophilin, subfamily 1, member A1)
- Ca5b (carbonic anhydrase 5B)
- Cd209f (CD209f antigen)
- Cd209g (CD209g antigen)
- Chrdl2 (chordin-like 2)
- Cited4 (Cbp/p300-interacting transactivator, with Glu/Asp-rich carboxy-terminal domain, 4)
- Cldn8 (claudin 8)
- Col9a1 (collagen, type IX, alpha 1)
- Cp (ceruloplasmin)
- Crabp2 (cellular retinoic acid binding protein II)
- Csn1s1 (casein alpha s1)
- Csn1s2a (casein alpha s2-like A)
- Csn1s2b (casein alpha s2-like B)
- Csn2 (casein beta)
- Csn3 (casein kappa)
- D17H6S56E-5 (DNA segment, Chr 17, human D6S56E 5)
- D730002M21Rik (RIKEN cDNA D730002M21 gene)
- D730005E14Rik (RIKEN cDNA D730005E14 gene)
- Ddhd2 (DDHD domain containing 2)
- Dennd6a (DENN domain containing 6A)
- Ehf (ets homologous factor)
- Elf5 (E74-like factor 5)
- Fabp3 (fatty acid binding protein 3, muscle and heart)
- Fam13a (family with sequence similarity 13, member A)
- Fam20a (FAM20A, golgi associated secretory pathway pseudokinase)
- Fam3c (FAM3 metabolism regulating signaling molecule C)
- Fhip1b (FHF complex subunit HOOK interacting protein 1B)
- G0s2 (G0/G1 switch gene 2)
- Rgs16 (regulator of G-protein signaling 16)
- Gjb6 (gap junction protein, beta 6)
- Glycam1 (glycosylation dependent cell adhesion molecule 1)
- Gm12863 (predicted gene 12863)
- Gm266 (predicted gene 266)
- Hdac3 (histone deacetylase 3)
- Hephl1 (hephaestin-like 1)
- Hhipl2 (hedgehog interacting protein-like 2)
- Hivep3 (human immunodeficiency virus type I enhancer binding protein 3)
- Hsdl2 (hydroxysteroid dehydrogenase like 2)
- Il17b (interleukin 17B)
- Irx1 (Iroquois homeobox 1)
- Irx2 (Iroquois homeobox 2)
- Irx3 (Iroquois related homeobox 3)
- Lalba (lactalbumin, alpha)
- Lao1 (L-amino acid oxidase 1)
- Dld (dihydrolipoamide dehydrogenase)
- LOC641050
- Lrpap1 (low density lipoprotein receptor-related protein associated protein 1)
- Malat1 (metastasis associated lung adenocarcinoma transcript 1 (non-coding RNA))
- Mast4 (microtubule associated serine/threonine kinase family member 4)
- Mgl2 (macrophage galactose N-acetyl-galactosamine specific lectin 2)
- Muc15 (mucin 15)
- Nfib (nuclear factor I/B)
- Ogfrl1 (opioid growth factor receptor-like 1)
- Olah (oleoyl-ACP hydrolase)
- Oxtr (oxytocin receptor)
- Pank3 (pantothenate kinase 3)
- Pik3r1 (phosphoinositide-3-kinase regulatory subunit 1)
- Plb1 (phospholipase B1)
- Plekhh2 (pleckstrin homology, MyTH4 and FERM domain containing H2)
- Rbp7 (retinol binding protein 7, cellular)
- Ppnr (per-pentamer repeat gene)
- Rspo1 (R-spondin 1)
- Sh3bp5 (SH3-domain binding protein 5 (BTK-associated))
- Slc25a16 (solute carrier family 25 (mitochondrial carrier, Graves disease autoantigen), member 16)
- Slc28a3 (solute carrier family 28 (sodium-coupled nucleoside transporter), member 3)
- Slc39a14 (solute carrier family 39 (zinc transporter), member 14)
- Slco2b1 (solute carrier organic anion transporter family, member 2b1)
- Slmap (sarcolemma associated protein)
- Xdh (xanthine dehydrogenase)
- Stat5a (signal transducer and activator of transcription 5A)
- Stx6 (syntaxin 6)
- Tcaf2 (TRPM8 channel-associated factor 2)
- Tcf7l2 (transcription factor 7 like 2, T cell specific, HMG box)
- Thrsp (thyroid hormone responsive)
- Timd2 (T cell immunoglobulin and mucin domain containing 2)
- Tmtc4 (transmembrane and tetratricopeptide repeat containing 4)
- Trf (transferrin)
- Trps1 (transcriptional repressor GATA binding 1)
- Txnip (thioredoxin interacting protein)
- Ubd (ubiquitin D)
- Wap (whey acidic protein)
- Wfdc18 (WAP four-disulfide core domain 18)
- Zfp267 (zinc finger protein 267)
- Zfp386 (zinc finger protein 386 (Kruppel-like))
